negative regulation of glycolytic process
Schizosaccharomyces pombe, Gene Ontology annotations

Any process that stops, prevents, or reduces the frequency, rate or extent of glycolysis.

Identifier: GO:0045820
Synonyms: down regulation of glycolysis; down-regulation of glycolysis; downregulation of glycolysis
Parent terms: is a regulation of glycolytic process; is a negative regulation of purine nucleotide catabolic process; is a negative regulation of carbohydrate metabolic process; is a negative regulation of ATP metabolic process
Regulates: negatively regulates glycolytic process
Aspect: biological process
Evidence codes: IC inferred by curator

Genes annotated directly (1):
- fpb26 (fructose-2,6-bisphosphate 2-phosphatase): involved in, IC
